decreased ubiquitin-specific protease activity
Schizosaccharomyces pombe, PomBase single-locus phenotype annotations

A molecular function phenotype in which the observed rate of ubiquitin-specific protease activity is decreased.

Identifier: FYPO:0005112
Synonyms: reduced ubiquitin-specific protease activity
Parent terms: is a decreased catalytic activity; is a abnormal ubiquitin-specific protease activity

Genes whose perturbation gives this phenotype (4):
- bun107 (WD repeat-containing protein): bun107delta (deletion, Enzyme assay data) PMID:20838651
- bun62 (WD repeat-containing protein): bun62delta (deletion, Enzyme assay data) PMID:20838651
- rpn12 (proteasome regulatory particle lid subunit RPN12): mts3-1 (unknown, Not assayed or wild type, Enzyme assay data) PMID:8918598
- rpt2 (proteasome regulatory particle base subunit RPT2): mts2-1 (unknown, Not assayed or wild type, Enzyme assay data) PMID:8918598
